GO term: bile acid and bile salt transport
Species: Canis lupus familiaris
Database: Gene Ontology annotations
Description: The directed movement of bile acid and bile salts into, out of or within a cell, or between cells, by means of some agent such as a transporter or pore.
Identifier: GO:0015721
Parent terms: is a lipid transport; is a monocarboxylic acid transport; is a organic hydroxy compound transport
Child terms with annotated genes: canalicular bile acid transport (1)
Aspect: biological process
Evidence codes: IBA biological aspect of ancestor; IDA direct assay; IEA electronic annotation

Genes annotated directly (2):
- ABCB11 (ATP binding cassette subfamily B member 11): involved in, IDA PMID:18985798; IEA
- SLC51B (SLC51 subunit beta): involved in, IEA; IBA

Genes annotated directly: involved in, IEA (6):
ATP8B1, SLC10A3, SLC10A2, SLC10A4, ABCC2, SLCO2B1

Genes annotated directly: involved in, IBA; IEA (7):
- ABCC11 (ATP binding cassette subfamily C member 11)
- SLC10A1 (solute carrier family 10 member 1)
- SLC10A6 (solute carrier family 10 member 6)
- SLC51A (solute carrier family 51 member A)
- SLCO1A2 (solute carrier organic anion transporter family member 1A2)
- SLCO1B2 (solute carrier organic anion transporter family member 1B2)
- SLCO1C1 (solute carrier organic anion transporter family member 1C1)
